Organism: Macaca mulatta
Source: Gene Ontology annotations
Aspect: biological process
Evidence codes: IEA electronic annotation; ISS sequence or structural similarity

Genes annotated directly (2):
- CX3CL1 (C-X3-C motif chemokine ligand 1): involved in, IEA
- TRIM5 (tripartite motif containing 5): involved in, IEA; ISS

Further genes annotated to more specific terms (19):
PTPN6, LTF, TRIB1, SCIMP, LACRT, NFKBIL1, CD14, CACTIN, ACOD1, PRKCA, CD180, LY96, BMP6, DEFB114, PTPN11, TNFAIP3, LY86, DEFB118, TRAF6

GO term: regulation of lipopolysaccharide-mediated signaling pathway
Any process that modulates the frequency, rate or extent of signaling in response to detection of lipopolysaccharide.
Identifier: GO:0031664
Synonyms: regulation of lipopolysaccharide-mediated signalling pathway; regulation of LPS-mediated signaling pathway
Parent terms: is a regulation of response to biotic stimulus; is a regulation of signal transduction; is a regulation of response to external stimulus
Regulates: regulates lipopolysaccharide-mediated signaling pathway
Child terms with annotated genes: negative regulation of lipopolysaccharide-mediated signaling pathway (10); positive regulation of lipopolysaccharide-mediated signaling pathway (9)
